guanine deaminase activity
Gallus gallus, Gene Ontology annotations

Catalysis of the reaction: guanine + H2O + H+ = xanthine + NH4+.

Identifier: GO:0008892
Parent terms: is a hydrolase activity, acting on carbon-nitrogen (but not peptide) bonds, in cyclic amidines; is a deaminase activity
Aspect: molecular function
Evidence codes: IEA electronic annotation

Genes annotated directly (1):
- GDA (guanine deaminase): enables, IEA
